Organism: Homo sapiens
Source: miEAA, NPInter precursor

microRNAs (5):
- hsa-mir-98
- hsa-mir-32
- hsa-mir-150
- hsa-mir-210
- hsa-mir-137

microRNA set: ADAM15
